small axillary lymph nodes
Mus musculus, Mouse Genome Informatics, Mammalian Phenotype annotations of single-gene genotypes

reduced size of the lymph nodes located around the axillary vein that receive lymphatic drainage from the upper or forelimb, scapular region and pectoral region

Identifier: MP:0009632
Synonyms: reduced axillary lymph node size
Parent terms: is a small lymph nodes; is a abnormal axillary lymph node morphology

Genes whose perturbation gives this phenotype (2):
- Ctnnb1 (catenin beta 1): Ctnnb1<tm1(Nfkbia)Rsu>/Ctnnb1<+> PMID:11585809
- Map3k14 (mitogen-activated protein kinase kinase kinase 14): Map3k14<tm1.2Gne>/Map3k14<tm1.2Gne> PMID:26116508
